Organism: Homo sapiens
Source: Probes & Drugs

Targets (4):
- CYP3A4 (cytochrome P450 family 3 subfamily A member 4): biochemical pActivity 4.9
- HIF1A (hypoxia inducible factor 1 subunit alpha): biochemical pActivity 5.0
- LMNA (lamin A/C): biochemical pActivity 4.45
- TSHR (thyroid stimulating hormone receptor): biochemical pActivity 4.5

Compound: D-glutamine
